TFIIIC-class transcription factor complex binding
Saccharomyces cerevisiae S288C, Gene Ontology annotations

Binding to a general RNA polymerase III transcription factor belonging to the TFIIC complex, one of the factors involved in formation of the preinitiation complex (PIC) by RNA polymerase III.

Identifier: GO:0001156
Synonyms: TFIIIC-class transcription factor binding
Parent terms: is a RNA polymerase III general transcription initiation factor binding
Aspect: molecular function
Evidence codes: IDA direct assay; IPI physical interaction

Genes annotated directly (2):
- BRF1 (transcription factor TFIIIB subunit BRF1): enables, IDA PMID:12930823; IPI with TFC4 (has input TFC4) PMID:12930823
- BDP1 (transcription factor TFIIIB subunit BDP1): enables, IDA PMID:12930823; IPI with TFC4 (has input TFC4) PMID:12930823
